MP_ABNORMAL_BONE_REMODELING
Mus musculus, MSigDB 2026.2.Mm, Mammalian Phenotype Ontology

aberrant process of the continuous turnover of bone matrix and mineral that involves a balance of resorption and reactive bone formation by osteoclasts and osteoblasts, respectively

Exact source: MP:0002998

Members (179):
Ank, Suco, Tnni2, Ano5, Spon1, Nos2, Runx3, Dmp1, Ncoa1, Dpp3, Ciita, Dcstamp, Crtap, Irak3, Limd1, Il6st, Pthlh, Hivep3, Gab2, Ltbp3, Atp6v0d2, Ibsp, Irs1, Adipoq, Pth1r,
Axin2, Tmco1, Csf1, Tmem53, Lrp5, Ezh2, Fosl2, Sqstm1, Rab33b, Mgp, Sfrp4, Tmem178, Il11, Pth, Src, Cd47, Mtnr1a, Plekhm1, Cnot3, Fzd9, Galc, Tnfrsf11a, Snx10, Enpp1, Thrb,
Ostm1, Gja1, Jak1, Bmal1, Sost, Il1r1, Akr1a1, Stat1, Slc24a3, Phex, Esrra, Ppard, Tshr, Alpl, Frzb, Ptger4, Npr3, Acp5, Fgfr3, Runx2, Ano6, Slc39a13, Fbn2, Pls3, Abcb4,
Naa10, Clec2d, Ctsl, Esr1, Gpr68, Notch3, Ly6a, Ifngr1, Rin3, Casp3, Bbln, Gt(ROSA)26Sor, Fndc5, Inpp4b, Gpr65, Htr1b, Ptpre, Ccn3, Col12a1, Ifitm5, Csf1r, Was, Fasl, Itln1, Tcirg1,
Mmp14, Sh3pxd2b, Cebpb, Iapp, Siglec15, Sbno2, Kitl, Itgb3, Pmepa1, Wwox, Cd68, Plekho1, Apoe, Eif2ak3, Atp6v1h, Smurf1, Rps6ka3, Mir185, Tyrobp, Gc, Inpp5d, Khdrbs1, Cnmd, Camk4, Hcst,
Ptprc, Fgfr2, Fbn1, Ccdc154, Gsk3b, Gnptab, Cldn18, Ccr2, Tm4sf19, Wdr1, Pax8, Gulp1, Nbr1, Gsn, Kl, Nos3, Tnfsf11, Sostdc1, Lrrk1, Il20ra, Sh3bp2, Tmem64, Clcn7, Tnfrsf11b, Thra,
Tob2, Spp1, Cthrc1, Ager, Usp1, Lif, Ctsk, Sparc, Farp2, Syk, Cyp19a1, Scube3, Nr3c1, Cry2, Col1a1, Zfp467, Tlr2, Gpr55, Fblim1, Nlrp3, Calca, Rag1, Traf6, Fgfr1, Slc4a2,
Mitf, Il6, Adrb2, Notch2
